Signature: Breast_Hoffman10_21genes
Species: Homo sapiens
Database: GeneSigDB
Description: Table 2. Molecules in the highest confidence (P = 1.0E?41) network of genes differentially expressed following CLOCK knockdown
Tissue: Breast
Study organism: Human
Platform: Agilent_HumanGenome
Source paper: PMID 20124474, Table21

Genes (21):
AC002094.1, AC226496.1, ANTXR1, ANXA1, AVP, BDKRB2, CAPN8, CCL5, CD36, CHGA, GAB2, HOXA7, IFNL1, JUN, MGAT3, MIF, S100P, TNFRSF11B, TNFRSF4, UGT2B15, UGT2B17
